Organism: Rattus norvegicus
Source: Rat Genome Database disease ontology annotations
Evidence codes: ISO sequence orthology

Genes annotated directly (1):
- Cct5 (chaperonin containing TCP1 subunit 5): ISO from CTD; ISO from OMIM; ISO from ClinVar PMID:16399879

Disease: autosomal recessive sensory neuropathy with spastic paraplegia
A hereditary sensory and autonomic neuropathy that has material basis in homozygous mutation in the CCT5 gene on chromosome 5p15.2.
Identifier: DOID:0061188
Synonyms: CCT5-RELATED DISORDER; HEREDITARY SENSORY AND AUTONOMIC NEUROPATHY WITH SPASTIC PARAPLEGIA
Parent terms: is a hereditary sensory and autonomic neuropathy; is a autosomal recessive disease; is a motor peripheral neuropathy
